Set: TC-71
Species: Homo sapiens
Database: Harmonizome dataset Sanger Dependency Map Cancer Cell Line Proteomics
Description: cell line derived from Ewing's Sarcoma Tumour (Cell Model Passports, SIDM00419)
Link: https://cellmodelpassports.sanger.ac.uk/passports/SIDM00419
Set type: cell line
Association: gene-cell line associations by differential expression of genes across cell lines
Measurement: protein expression by mass spectrometry

Higher abundance (97):
DDA1, UTP4, HDIP1, UTP23, HSPA6, UBE2V2, CASP7, MSTO1, MRI1, MAPT, HIP1R, ISG20L2, EXOSC7, HBS1L, NTMT1, CLCC1, CTTNBP2NL, FH, DCTN6, ADO, PHGDH, RBX1, SH2D4A, HSP90AB4P, AP3S2,
DNAJC12, TRMT1, YJU2, CSDE1, PLEKHA4, SSB, AGL, NECAP1, TRIM56, RANBP6, VPS52, NIF3L1, IPO5, SORD, PANK2, PSMA5, RPUSD2, QTRT1, PNO1, GRM5, THOP1, ARVCF, HPSE, GALM, ATP2B4,
STUB1, WTAP, LTV1, PPP1R21, EIF2B4, CYP24A1, BYSL, HAO2, SNX18, SF3B5, DESI1, CRIP2, EFNB1, AMPD2, PLPP6, CROCC, NOSIP, GRB7, NRAS, SLC1A4, KDSR, RTTN, ALG13, NQO2, PRRC2A,
USP39, PREPL, TSPAN13, CIZ1, ACAT2, CAD, ZC3H13, ZFC3H1, DPH5, N4BP1, DNAAF10, PSMB6, ANKLE2, KEAP1, IMPDH1, DR1, GEMIN6, SLAIN1, PRMT6, DPYSL2, ISYNA1, PDCL

Lower abundance (97):
MTMR1, GPATCH3, HAUS7, OSBPL9, TOR1A, MAVS, MRPL3, LTN1, RMDN1, CLMN, TRRAP, ACE, CYFIP1, ELMOD2, MTA3, EPB41L1, BNIP1, KRT33B, SP110, EMG1, TOMM7, PRPF38B, FLOT1, NDUFB5, SHMT1,
PNPLA8, TEX2, PARVA, EXD2, TEX10, LOC101060177, ECSIT, MARS2, DDX60, MAPKAPK2, ABHD12, MYO9B, EMC6, AP2M1, MESTP4, SHCBP1, NIPSNAP1, ERCC3, NUP160, PPP4R1, IFT140, RNASEL, CD47, KIFBP, NUMB,
RHOT1, C8orf82, CAPZA2, TMTC3, ADPGK, ASAH1, AKAP13, ERO1B, HM13, ATP1B1, NBAS, CSTF3, CDC42, RAB5C, ADGB, FAM20B, NAA30, EGLN1, CNTN1, STARD9, TRMT1L, UHRF2, RRP36, NCDN, LAMTOR3,
CSNK1D, COX7C, ZNF229, CTU2, SOX6, C17orf75, CDC50A, RSL24D1, D2HGDH, PEX16, MPP1, MTMR14, TMED7, PRPF8, ALCAM, INF2, CSF3, TOR1B, PIGS, FLOT2, GRP, ANXA4
